Gene set: lipoprotein transport (GO:0042953)
Species: Danio rerio
Database: FishEnrichr library GO Biological Process GeneRIF Predicted zscore
Set type: genes predicted for the term from their co-expression with genes already linked to it

Genes (81):
ajuba, akt2, aldh1l1, amotl2a, apoba, aqp8a.1, arf1, cavin1b, cd2ap, cd36, cdo1, cemip2, cfl1l, col18a1a, col1a1b, creb3l2, csad, csnk1da, ctnna1, cxadr, cyp3a65, dio1, dlx3b, dusp6, ehd1b,
erbb2, erbb3a, f10, fabp1b.1, fabp2, foxa2, foxa3, ftr82, gamt, gapdh, gata5, gata6, gpc4, gpx4a, grhl1, gspt1l, igfbp2a, ihha, inppl1a, ism1, jupa, krt8, lum, met, mthfd1b,
mttp, myh9a, myo1b, myo1cb, myo5b, net1, nox1, npc1, pard6gb, pllp, plod1a, plxnb2a.1, prpf8, rab11a, rbp4, rock2a, sdc2, sec31a, slc16a1b, slc16a7, slc26a2, slco1d1, tjp3, tm4sf5, tp53bp2a,
tp63, trpv4, vclb, wnt5b, yap1, ybx1
